pigq
Homo sapiens, Harmonizome dataset GeneRIF Biological Term Annotations

phosphatidylinositol glycan anchor biosynthesis, class Q. This gene is involved in the first step in glycosylphosphatidylinositol (GPI)-anchor biosynthesis. The GPI-anchor is a glycolipid found on many blood cells and serves to anchor proteins to the cell surface. This gene encodes a N-acetylglucosaminyl transferase component that is part of the complex that catalyzes transfer of N-acetylglucosamine (GlcNAc) from UDP-GlcNAc to phosphatidylinositol (PI). Alternatively spliced transcript variants encoding different isoforms have been found for this gene. [provided by RefSeq, Jun 2012] (NCBI Entrez Gene Database, 9091)

Set type: biological term
Association: gene-biological term associations from literature-supported statements describing functions of genes
Measurement: association by literature curation

Genes (2):
- KCNT1 (potassium sodium-activated channel subfamily T member 1)
- PIGQ (phosphatidylinositol glycan anchor biosynthesis class Q)
